Gene set: LINC02595
Species: Homo sapiens
Database: Enrichr library lncHUB lncRNA Co-Expression
Set type: genes whose expression correlates most with the named gene across public RNA-seq samples
Resource: https://amp.pharm.mssm.edu/lnchub/

Genes (100):
KNL1, PLK1, ARL6IP6, CHORDC1, DBF4, RBM15, ARL5B, SERPINB5, AMMECR1, FANCB, ITGB4, ARL13A, MAPK6, MXD1, AGO2, FAM135A, GJB3, ZMYM1, UBA6, CENPE, ZBTB7A, SERPINB1, DDX21, TICRR, DUSP18,
PERP, MEMO1, CENPK, DDIAS, CGAS, PKP3, ZC3HAV1L, BORA, STRN, SH3RF2, ESCO2, LCOR, PHLDA2, GNL3L, TMPPE, CLSPN, WDR43, CYP2S1, BMAL2, SACK1H, KIF20B, CHAC2, ZNF207, POLE2, MOB1A,
ECT2, KIF18A, INAVA, TTC22, PTBP3, ALG10, ELF4, CDCP1, PRICKLE3, ATAD5, JUP, LAD1, MED14, NAA25, OR10A5, SGO1, MMS22L, SMC4, EPPK1, DTX2, ZNF280C, POLQ, PLK4, ARHGAP11A, CENPI,
TRIM29, PITX1, SACK1B, C6orf132, CMIP, GEN1, MKI67, PATL1, BRCA2, CEP55, KPNA4, RBL1, PLP2, NAA50, STIL, POF1B, NRARP, SASS6, RCOR1, CHRAC1, KLF3, E2F8, HASPIN, RBM41, KLF5
